Organism: Mus musculus
Source: Gene Ontology annotations
Aspect: biological process
Further genes annotated only to more specific terms: 2794
Evidence codes: ISS sequence or structural similarity

Genes annotated directly (1):
- Mtpn (myotrophin): involved in, ISS

GO term: positive regulation of macromolecule biosynthetic process
Any process that increases the rate, frequency or extent of the chemical reactions and pathways resulting in the formation of a macromolecule, any molecule of high relative molecular mass, the structure of which essentially comprises the multiple repetition of units derived, actually or conceptually, from molecules of low relative molecular mass.
Identifier: GO:0010557
Parent terms: is a positive regulation of biosynthetic process; is a regulation of macromolecule biosynthetic process; is a positive regulation of macromolecule metabolic process
Regulates: positively regulates macromolecule biosynthetic process
Child terms with annotated genes: positive regulation of glycoprotein biosynthetic process (22); positive regulation of gene expression (1407); positive regulation of MHC class I biosynthetic process (5); positive regulation of MHC class II biosynthetic process (12); positive regulation of glycogen biosynthetic process (21); positive regulation of integrin biosynthetic process (3); positive regulation of hemoglobin biosynthetic process (5); positive regulation of hyaluronan biosynthetic process (5); positive regulation of RNA biosynthetic process (1762); positive regulation of DNA biosynthetic process (60)
